Organism: Homo sapiens
Source: miEAA, GO Annotations indirect mature

microRNAs (74):
- hsa-let-7a-5p
- hsa-let-7b-5p
- hsa-let-7c-5p
- hsa-let-7d-5p
- hsa-let-7e-5p
- hsa-let-7f-5p
- hsa-let-7g-5p
- hsa-let-7i-5p
- hsa-miR-106a-5p
- hsa-miR-106b-5p
- hsa-miR-10a-5p
- hsa-miR-10b-5p
- hsa-miR-1255a
- hsa-miR-1255b-5p
- hsa-miR-130b-3p
- hsa-miR-132-3p
- hsa-miR-143-5p
- hsa-miR-17-5p
- hsa-miR-1911-3p
- hsa-miR-202-3p
- hsa-miR-204-5p
- hsa-miR-20a-5p
- hsa-miR-20b-5p
- hsa-miR-21-5p
- hsa-miR-211-5p
- hsa-miR-22-5p
- hsa-miR-3124-3p
- hsa-miR-3129-3p
- hsa-miR-3180-5p
- hsa-miR-320a-3p
- hsa-miR-335-5p
- hsa-miR-3609
- hsa-miR-361-5p
- hsa-miR-3937
- hsa-miR-4275
- hsa-miR-4277
- hsa-miR-4436b-5p
- hsa-miR-4446-5p
- hsa-miR-4458
- hsa-miR-4500
- hsa-miR-4645-5p
- hsa-miR-4673
- hsa-miR-4733-3p
- hsa-miR-4735-5p
- hsa-miR-4755-5p
- hsa-miR-4796-3p
- hsa-miR-490-5p
- hsa-miR-498-5p
- hsa-miR-5006-3p
- hsa-miR-5011-3p
- hsa-miR-505-3p
- hsa-miR-519a-3p
- hsa-miR-519b-3p
- hsa-miR-519c-3p
- hsa-miR-519d-3p
- hsa-miR-526b-3p
- hsa-miR-548ah-5p
- hsa-miR-548ao-5p
- hsa-miR-548ax
- hsa-miR-548az-5p
- hsa-miR-548t-5p
- hsa-miR-5583-5p
- hsa-miR-5584-3p
- hsa-miR-592
- hsa-miR-597-5p
- hsa-miR-605-5p
- hsa-miR-623
- hsa-miR-6744-5p
- hsa-miR-676-5p
- hsa-miR-6832-3p
- hsa-miR-7844-5p
- hsa-miR-92a-3p
- hsa-miR-93-5p
- hsa-miR-98-5p

microRNA set: neuron projection fasciculation (GO:0106030)
